Cell type: Esophageal epithelial cell, Esophagus
Species: Homo sapiens
Database: CellMarker 2.0
Papers: Clonally expanded, GPR15-expressing pathogenic effector T H 6 cell are associated with eosinophilic esophagitis. Science immunology 2021 (PMID 34389613)
Tissue: Esophagus
Condition: normal

Marker genes (1):
- KRT5 (keratin 5): experiment (PMID 34389613)
